prostate calculus
Xenopus tropicalis, Alliance of Genome Resources disease annotations

Identifier: DOID:13689
Synonyms: calculus of prostate; prostatic lithiasis; prostatic stone; stone of prostate
Parent terms: is a prostate disease; is a lower urinary tract calculus
Evidence codes: IEA electronic annotation

Associated genes (1):
- tf (transferrin): marker via orthology, IEA based on LTF (Hsa)
